Phenotype: Absent platelet dense granules
Species: Homo sapiens
Database: Human Phenotype Ontology gene annotations
Description: Lack of platelet dense granules, a type of platelet organelles.
Identifier: HP:0033263
Synonyms: Absent platelet dense bodies
Parent terms: is a Abnormal number of dense granules

Genes with this phenotype in their diseases (4):
- HPS5 (HPS5 biogenesis of lysosomal organelles complex 2 subunit 2): Hermansky-Pudlak syndrome 5 (OMIM:614074, 3/3)
- HPS6 (HPS6 biogenesis of lysosomal organelles complex 2 subunit 3): Hermansky-Pudlak syndrome 6 (OMIM:614075, 3/4)
- HPS4 (HPS4 biogenesis of lysosomal organelles complex 3 subunit 2): Hermansky-Pudlak syndrome 4 (OMIM:614073, 7/7)
- AP3B1 (adaptor related protein complex 3 subunit beta 1): Hermansky-Pudlak syndrome 2 (OMIM:608233, 1/1)
